KLF10 (KLF transcription factor 10)
Homo sapiens, ChEA3 tissue library, pancreas

Content: genes co-expressed with the factor in samples of this tissue

Co-expressed genes (300):
UBE2D3, KLF11, ZFAND5, SH3GLB1, SEC24D, GORASP2, PITPNC1, UBE2J1, TOX, GLIS3, RAB5A, UBL3, ARL8B, EDNRB, CCDC47, RAB1A, EIF1, VAPA, IL6ST, JAK1, VEZF1, PRDM4, EPAS1, FNIP2, ELL2,
TAB2, USP38, ERP44, MID2, IL13RA2, UBQLN2, RNF19B, TMEM167B, IDS, TRAF3IP2, RAB18, ADORA2BP1, IL1R1, WBP11, DAZAP2, MFSD6, HNRNPH2, RAB39B, NFIL3, MAP2, CSRNP1, NR1D2, OTUD4, CTSO, ATMIN,
PDZD8, EPC2, MAPK1IP1L, TFPI2, CHMP1B, SLC9B2, DYNLT3, ARCN1, SRXN1, PPP6C, MEDAG, TMOD1, GABARAPL1, FOXJ3, CLGN, CD93, MRFAP1, HIPK1, GNG4, SNX9, PPP2CB, BPNT2, SARAF, PDE4B, TBC1D15,
INTS12, RHOQ, PPTC7, MACO1, MAP9, PPP1R14C, USP7, WASL, CDK5R2, GINM1, TMEM200A, SEC63, DPT, ALKAL2, CLU, HERPUD1, RNF38, WAC, RAB22A, PTP4A1, SGMS2, SBDS, CD59, NAT16, RYBP,
TXNDC11, CTSL, PP2D1, H3-3B, SUSD6, PITRM1, PCDHB7, CRY1, ZNF800, SLC36A4, GPX3, STX12, LLNLR-285B5.1, UBAP1, CCNI, AFF1, CPEB2, E2F6, PCDHA5, FMN2, RP11-26J3.4, NUS1, SOCS5, PTBP3, THUMPD3,
PLPP3, XPR1, ARFGAP3, USP30, GCLC, GABRB3, SIK3, FOXO1, BEND7, TMX4, SYN1, RNF180, GYG1, JAZF1, DNAJA4, UBE2QL1, LMO2, OLFM1, MARK1, KDR, FRS2, FHIP2A, PGRMC2, ANXA5, PLEKHF2,
BCAP29, WI2-1896O14.1, PCDHB4, ADGRL4, PALM2AKAP2, LRRC70, RAB14, BCOR, GOLGA5, KLF9, BMI1, GNPDA2, LGI3, IPPK, DENND6A, PBX3, NAP1L2, IKZF5, LHFPL2, SNAP25, IPMK, BAG5, BLTP3B, KCNK9, RAB11FIP2,
TRAF6, LZTFL1, KIAA0408, BCL2L11, C7, XBP1, ZNF433, UTP3, TCAF2P1, HERPUD2, MAP7, IFNGR1, TBC1D9, ST7, HSPA5, ACVR1, NR3C2, LATS1, MORF4L1, MAPKAPK2, SAMTOR, PCDHB16, INA, BBS4, PPP1R15B,
CPEB4, ABHD5, GOLPH3, CDC50B, ABHD2, SUCO, CREG1, RRAGC, ZBTB21, EDIL3, MOAP1, NUDT9, LMBRD1, FBXO3, CLDN12, FBXO21, SNRK, SRPRA, HNRNPDL, BTG3, GNG12, PEX5L, MYO1B, SSR1, TPD52,
FGF2, CHMP2B, CDKN2AIP, RFK, SMARCE1, MAP4K5, ARHGAP44, TP53BP2, SETBP1, ATP6V1B2, ATXN1L, ZRANB1, ZMYND11, PCDHB14, NR3C1, RNF13, DCAF10, NAP1L5, SPPL2A, MYO5B, IDH3A, STAT3, CTDSP2, ARPP19, MTMR6,
PCDHB18P, PPP3CC, KCND3, TBK1, TADA2B, TSHZ1, AF186192.5, RRAGA, C2orf69, JHY, MAP1LC3B, LRFN5, HIVEP2, PSMD6, IFT57, USP2, EGLN1, TBC1D22B, GDAP1, TACSTD2, GNA13, NR1D1, RCAN2, HSP90B1, ZC3H12C,
TMEM9B, LIG4, GLRA3, RAI2, CAMK2N2, GLS2, BRPF3, TMED2, HABP4, MEF2A, PRRX1, SLC7A11, RNF6, CDR2, UBR3, TNKS2, TUNAR, SCARB2, CNRIP1, LINGO2, SMG7, SGCE, ANXA7, RAPH1, RP11-61L23.2
